# Osteoclast Precursor Cells

Organism: Homo sapiens
Source: Enrichr library PanglaoDB Augmented 2021
Set type: marker genes of a cell type
Resource: https://panglaodb.se/

Genes (107):
ADGRE2 APOL6 BCL2A1 BIRC3 C3AR1 C5AR1 CARD6 CASP1 CASP4 CCL3 CCL4 CCR1 CCR5 CCRL2 CD180 CD300C CD300LB CD68 CD84 CD86 CFLAR CIITA CLEC5A CLEC7A CSF1R
CSF2RA CSF2RB CTSS CYBB CYSLTR1 CYTH4 DDX60L EVI2B FCER1G FCGR2B FCGR2C FGD2 FGL2 FGR FPR3 GBP2 GPR132 GPR183 HAVCR2 HCK HLA-E IFIH1 IGSF6 IL1B IL1RN
IL6R IRF1 ITGAM ITGAX ITGB2 LAIR1 LAPTM5 LGALS9 LILRB1 LILRB2 LILRB4 LY86 LYZ MILR1 MITF MNDA MPEG1 MS4A14 MS4A4A MS4A6A MS4A7 NCF1 NCF2 NCF4 NFKB1
NFKB2 NLRP3 PLEK PTAFR PTPRC PTPRE RNASE6 SAMD9L SIGLEC7 SIGLEC9 SLAMF7 SLAMF8 SP100 SRGN STX11 TFEC TLR1 TLR2 TLR4 TLR6 TLR7 TLR8 TMEM106A TNFAIP3 TNFRSF11A
TNFRSF1B TRAF6 TREM2 TRIM38 TYMP TYROBP WDFY4
